Organism: Drosophila melanogaster
Source: FlyBase gene groups

Members (3):
- abd-A (abdominal A)
- Abd-B (Abdominal B)
- Ubx (Ultrabithorax)

Gene group: Bithorax complex (BX-C)
Identifier: FBgg0000366
Parent terms: subgroup of Hox gene complex (HOX-C)
